Organism: Rattus norvegicus
Source: Gene Ontology annotations
Aspect: biological process
Evidence codes: IEA electronic annotation; ISO sequence orthology; ISS sequence or structural similarity

Genes annotated directly (3):
- Aipl1 (AIP like 1 HSP90 co-chaperone): acts upstream of or within, ISO
- Gucy2e (guanylate cyclase 2E): involved in, IEA; ISO
- Grk1 (G protein-coupled receptor kinase 1): involved in, IEA; ISS; ISO

Further genes annotated to more specific terms (2):
- Rho (rhodopsin)
- Arr3 (arrestin 3)

GO term: regulation of opsin-mediated signaling pathway
Any process that modulates the frequency, rate or extent of opsin-mediated signaling.
Identifier: GO:0022400
Synonyms: regulation of rhodopsin mediated signaling pathway; regulation of rhodopsin mediated signalling
Parent terms: is a regulation of G protein-coupled receptor signaling pathway; is a regulation of response to external stimulus
Regulates: regulates G protein-coupled opsin signaling pathway
Child terms with annotated genes: negative regulation of opsin-mediated signaling pathway (3)
